Gene set: hsa-miR-133b
Species: Homo sapiens
Database: Harmonizome dataset MiRTarBase microRNA Targets
Link: http://mirtarbase.mbc.nctu.edu.tw/php/detail.php?mirtid=MIRT001076
Set type: microRNA
Association: target gene-microRNA associations from low-throughput or high-throughput microRNA targeting studies
Measurement: association by data aggregation

Genes (20):
BCL2L2, CDK13, CPNE3, EGFR, ERG, FAIM, FGFR1, FSCN1, HCN2, HCN4, IGF1R, KCNH2, MCL1, MET, PITX3, PKM, PRDM16, PTBP2, PTPRK, RB1CC1
